Organism: Saccharomyces cerevisiae S288C
Source: Gene Ontology annotations
Aspect: cellular component
Evidence codes: HDA high-throughput direct assay; IBA biological aspect of ancestor; IDA direct assay; IEA electronic annotation; IPI physical interaction

Genes annotated directly (83):
- ROK1 (RNA-dependent ATPase ROK1): part of, HDA PMID:12150911
- NOP14 (snoRNA-binding rRNA-processing protein NOP14): part of, HDA PMID:12150911
- RPS11B (40S ribosomal protein uS17 RPS11B): part of, HDA PMID:12150911
- MPP10 (rRNA-processing protein MPP10): part of, HDA PMID:12150911
- RPS8A (40S ribosomal protein eS8 RPS8A): part of, HDA PMID:12150911
- NOP56 (snoRNP complex protein NOP56): part of, HDA PMID:12150911
- RRP9 (ribosomal RNA-processing protein RRP9): part of, HDA PMID:12150911
- SNR17A (ncRNA): part of, HDA PMID:12150911; IDA PMID:15231838
- BMS1 (GTPase BMS1): part of, HDA PMID:12150911; IDA PMID:16307926; IBA
- RPS3 (40S ribosomal protein uS3 RPS3): part of, HDA PMID:12150911
- SLX9 (Slx9p): part of, IDA PMID:17018574; IEA
- NOP9 (RNA-binding RNA processing protein NOP9): part of, IDA PMID:17956976; IBA
- TSR1 (small subunit rRNA maturation protein TSR1): part of, HDA PMID:12150911; IBA
- RPS16A (40S ribosomal protein uS9 RPS16A): part of, HDA PMID:12150911
- SNI445 (ribosome assembly factor SNI445): is active in, IDA PMID:41603732
- RPS8B (40S ribosomal protein eS8 RPS8B): part of, HDA PMID:12150911
- NOP58 (RNA-processing protein NOP58): part of, HDA PMID:12150911
- NOC4 (ribosome biosynthesis protein NOC4): part of, HDA PMID:12150911
- UTP10 (snoRNA-binding rRNA-processing protein UTP10): part of, HDA PMID:12150911; IDA PMID:17652137
- KRI1 (Kri1p): part of, IDA PMID:22180534; IBA
- ENP2 (ribosome biosynthesis protein ENP2): part of, HDA PMID:12150911
- BUD21 (Bud21p): part of, HDA PMID:12150911
- RPS13 (40S ribosomal protein uS15 RPS13): part of, HDA PMID:12150911
- RRP36 (rRNA-processing protein RRP36): part of, IDA PMID:20038530; IBA
- RPS26B (40S ribosomal protein eS26 RPS26B): is active in, IPI with ENP1 PMID:25144938 | part of, IEA
- CDC4 (SCF ubiquitin ligase complex subunit CDC4): part of, IBA
- CBF5 (pseudouridine synthase CBF5): part of, HDA PMID:12150911
- UTP22 (rRNA-processing protein UTP22): part of, HDA PMID:12150911
- RPS6A (40S ribosomal protein eS6 RPS6A): part of, HDA PMID:12150911
- BFR2 (rRNA-processing protein BFR2): part of, HDA PMID:12150911
- ECM16 (ATP-dependent RNA helicase ECM16): part of, HDA PMID:12150911
- DBP8 (ATP-dependent RNA helicase DBP8): part of, HDA PMID:12150911
- RRP5 (Rrp5p): part of, HDA PMID:12150911
- HAS1 (ATP-dependent RNA helicase HAS1): part of, HDA PMID:12150911
- RPS4B (40S ribosomal protein eS4 RPS4B): part of, HDA PMID:12150911
- RRP8 (25S rRNA (adenine645-N1)-methyltransferase): part of, IDA PMID:22588997
- UTP13 (U3 snoRNA-associated protein UTP13): part of, HDA PMID:12150911; IBA
- MRD1 (RNA-binding ribosome biosynthesis protein MRD1): part of, HDA PMID:12150911; IDA PMID:23193268
- UTP18 (Utp18p): part of, HDA PMID:12150911
- RCL1 (rRNA-processing endoribonuclease): part of, HDA PMID:12150911; IDA PMID:16307926
- UTP21 (rRNA-processing protein UTP21): part of, HDA PMID:12150911
- IMP4 (snoRNA-binding rRNA-processing protein IMP4): part of, HDA PMID:12150911
- NOP1 (rRNA methyltransferase NOP1): part of, HDA PMID:12150911
- RPS14A (40S ribosomal protein uS11 RPS14A): part of, HDA PMID:12150911
- DIP2 (snoRNA-binding rRNA-processing protein DIP2): part of, HDA PMID:12150911
- UTP8 (Utp8p): part of, HDA PMID:12150911
- EMG1 (18S rRNA pseudouridine methyltransferase): part of, HDA PMID:12150911; IDA PMID:22588997
- KRR1 (ribosome biosynthesis protein KRR1): part of, HDA PMID:12150911
- NOP6 (Nop6p): part of, IDA PMID:21282979; IDA PMID:22588997
- UTP7 (Utp7p): part of, HDA PMID:12150911
- RPS1A (40S ribosomal protein eS1 RPS1A): part of, HDA PMID:12150911
- SNR17B (ncRNA): part of, HDA PMID:12150911; IDA PMID:15231838
- RPS26A (40S ribosomal protein eS26 RPS26A): is active in, IPI with ENP1 PMID:25144938 | part of, IEA
- DIM1 (putative dimethyladenosine transferase): part of, HDA PMID:12150911
- RPS1B (40S ribosomal protein eS1 RPS1B): part of, HDA PMID:12150911
- RPS4A (40S ribosomal protein eS4 RPS4A): part of, HDA PMID:12150911
- UTP15 (snoRNA-binding rRNA-processing protein UTP15): part of, HDA PMID:12150911
- SQS1 (Sqs1p): part of, IDA PMID:19927118
- RPS5 (40S ribosomal protein uS7 RPS5): part of, HDA PMID:12150911
- RRP12 (mRNA-binding protein RRP12): part of, HDA PMID:12150911
- RPS0A (40S ribosomal protein uS2 RPS0A): part of, HDA PMID:12150911
- NOP19 (Nop19p): part of, IDA PMID:21941128; IEA
- UTP6 (snoRNA-binding rRNA-processing protein UTP6): part of, HDA PMID:12150911
- PNO1 (Pno1p): part of, HDA PMID:12150911
- RPP0 (60S ribosomal protein uL10 RPP0): part of, HDA PMID:12150911
- RPS9A (40S ribosomal protein uS4 RPS9A): part of, HDA PMID:12150911
- RPS9B (40S ribosomal protein uS4 RPS9B): part of, HDA PMID:12150911
- PWP2 (snoRNA-binding rRNA-processing protein PWP2): part of, HDA PMID:12150911; IDA PMID:15231838
- RPS11A (40S ribosomal protein uS17 RPS11A): part of, HDA PMID:12150911
- ENP1 (snoRNA-binding rRNA-processing protein ENP1): part of, HDA PMID:12150911; IDA PMID:15167894
- IMP3 (snoRNA-binding rRNA-processing protein IMP3): part of, HDA PMID:12150911
- SPB4 (ATP-dependent RNA helicase SPB4): part of, IDA PMID:21825077; IPI with PWP2 PMID:21825077; IPI with NOP58 PMID:21825077
- UTP9 (Utp9p): part of, HDA PMID:12150911
- UTP4 (small subunit rRNA maturation protein UTP4): part of, HDA PMID:12150911; IDA PMID:22588997; IEA
- KRE33 (ribosome biosynthesis protein KRE33): part of, HDA PMID:12150911
- RPS7A (40S ribosomal protein eS7 RPS7A): part of, HDA PMID:12150911
- NAN1 (Nan1p): part of, HDA PMID:12150911
- BUD22 (Bud22p): part of, IDA PMID:19806183; IBA
- CMS1 (Cms1p): part of, HDA PMID:12150911
- UTP20 (Utp20p): part of, HDA PMID:12150911; IDA PMID:17652137; IBA
- PRP43 (DEAH-box ATP-dependent RNA helicase PRP43): part of, HDA PMID:12150911
- UTP30 (Utp30p): part of, HDA PMID:12150911; IDA PMID:22588997
- SOF1 (rRNA-processing protein SOF1): part of, HDA PMID:12150911

Further genes annotated to more specific terms (10):
CKA1, CKA2, CKB1, CKB2, ERB1, MAK21, NOC2, NOP7, RRP7, YTM1

GO term: 90S preribosome
A large ribonucleoprotein complex considered to be the earliest preribosomal complex. In S. cerevisiae, it has a size of 90S and consists of the 35S pre-rRNA, early-associating ribosomal proteins most of which are part of the small ribosomal subunit, the U3 snoRNA and associated proteins.
Identifier: GO:0030686
Parent terms: is a preribosome
Child terms with annotated genes: Noc1p-Noc2p complex (2); Noc4p-Nop14p complex (2); Pwp2p-containing subcomplex of 90S preribosome (6); UTP-C complex (6); Mpp10 complex (3); PeBoW complex (3)
